Organism: Canis lupus familiaris
Source: Gene Ontology annotations
Aspect: biological process
Evidence codes: IEA electronic annotation; ISS sequence or structural similarity

Genes annotated directly (1):
- KIT (KIT proto-oncogene, receptor tyrosine kinase): involved in, ISS; IEA

GO term: mast cell differentiation
The process in which a relatively unspecialized myeloid precursor cell acquires the specialized features of a mast cell. A mast cell is a cell that is found in almost all tissues containing numerous basophilic granules and capable of releasing large amounts of histamine and heparin upon activation.
Identifier: GO:0060374
Parent terms: is a myeloid leukocyte differentiation
